# H3K4me3_H1 BMP4 Derived Mesendoderm Cultured Cells

Organism: Homo sapiens
Source: Harmonizome dataset Roadmap Epigenomics Histone Modification Site Profiles
Set type: histone modification site profile
Association: gene-histone modification site profile associations by modification of histone near gene in cell or tissue
Measurement: histone DNA-binding by ChIP-seq

Genes (2160):
AACS AAGAB AAK1 AAMP AAR2 AARD AARS2 AARSD1 AASDHPPT AATF ABAT ABCA1 ABCA15P ABCA5 ABCA7 ABCB9 ABCC1 ABCC4 ABCD2 ABCD3 ABCG4 ABHD10 ABHD13 ABHD14A ABHD14A-ACY1
ABHD14B ABHD5 ABI1 ABI2 ABITRAM ABL1 ABL2 ABLIM3 ABRAXAS1 ABT1 ABTB1 ACACA ACAD10 ACAD11 ACAD8 ACAD9 ACADL ACADM ACADSB ACAP2 ACBD3 ACBD4 ACBD5 ACBD6 ACE
ACHE ACIN1 ACLY ACOT1 ACOT12 ACOT4 ACOT8 ACOX1 ACP2 ACRBP ACSL1 ACSM3 ACSS2 ACTN2 ACTR10 ACTR1B ACTR2 ACTR3 ACTR5 ACTR6 ACVR2A ACVRL1 ACY1 ACYP1 ADAM12
ADAM15 ADAM17 ADAM23 ADAM33 ADAM9 ADAMTS14 ADAMTS16 ADAMTS17 ADAMTS18 ADAMTS19 ADAMTS2 ADAMTS20 ADAMTS6 ADAMTS7 ADAMTS9-AS2 ADAMTSL1 ADAMTSL4 ADAP2 ADAR ADARB2 ADAT1 ADAT2 ADAT3 ADCK1 ADCK2
ADCY3 ADCY6 ADCY8 ADD1 ADD2 ADGRA2 ADGRG6 ADGRL1 ADGRL4 ADI1 ADIPOR2 ADISSP ADK ADM ADM2 ADORA1 ADORA2A-AS1 ADPGK ADPRH ADPRM ADRA1A ADRA2C ADRB1 AFF4 AFG3L2
AFMID AFTPH AGBL2 AGBL3 AGBL4 AGFG1 AGK AGL AGO1 AGO2 AGO3 AGO4 AGPAT2 AGPAT4 AGPS AGTPBP1 AHCTF1 AHCYL2 AHI1 AIDA AIG1 AIMP2 AK2 AK5 AK7
AK8 AKAIN1 AKAP5 AKAP7 AKAP9 AKIP1 AKR1B1 AKR7A2 AKT1 AKT1S1 ALAS1 ALDH18A1 ALDH1A2 ALDH1A3 ALDH1B1 ALDH1L1 ALDH2 ALDH4A1 ALDH6A1 ALG1 ALG10 ALG12 ALG14 ALG2 ALG3
ALG6 ALG8 ALG9 ALK ALKAL1 ALKAL2 ALKBH4 ALKBH8 ALOX15P1 ALX1 ALYREF AMDHD1 AMN1 AMOT AMZ2 AMZ2P1 ANAPC1 ANAPC10 ANAPC11 ANAPC15 ANAPC16 ANAPC2 ANGPT1 ANKEF1 ANKFY1
ANKHD1 ANKHD1-EIF4EBP3 ANKIB1 ANKLE2 ANKMY2 ANKRA2 ANKRD11 ANKRD12 ANKRD13D ANKRD16 ANKRD17 ANKRD18B ANKRD26 ANKRD27 ANKRD28 ANKRD29 ANKRD31 ANKRD33 ANKRD36 ANKRD36B ANKRD37 ANKRD39 ANKRD40 ANKRD44 ANKRD45
ANKRD49 ANKRD54 ANKRD63 ANKRD9 ANKS1A ANKS1B ANKS3 ANKZF1 ANO10 ANO5 ANPEP ANXA2 ANXA3 ANXA4 ANXA5 ANXA7 AOPEP AOX1 AP1G2 AP1M1 AP1M2 AP1S3 AP2A1 AP3B1 AP3B2
AP3M1 AP3S1 AP4B1 AP5M1 AP5S1 AP5Z1 APAF1 APBA1 APBB1 APBB1IP APBB2 APBB3 APC APEH APEX2 APH1B APIP APLP2 APMAP APOE APOM APOOL APPL1 APRT APTX
AQP11 AQP3 ARAF ARAP2 ARAP3 ARCN1 AREL1 ARF4 ARFGAP1 ARFGAP3 ARFGEF1 ARFGEF2 ARFIP1 ARFIP2 ARFRP1 ARHGAP10 ARHGAP11B ARHGAP12 ARHGAP24 ARHGAP26 ARHGAP29 ARHGAP31 ARHGAP42 ARHGAP5 ARHGAP5-AS1
ARHGAP6 ARHGDIA ARHGEF10L ARHGEF12 ARHGEF16 ARHGEF17 ARHGEF18 ARHGEF2 ARHGEF28 ARHGEF37 ARID3A ARID4A ARID4B ARIH2 ARIH2OS ARK2N ARL1 ARL14EP ARL16 ARL2 ARL2-SNX15 ARL2BP ARL3 ARL6 ARL6IP6
ARMC10 ARMC3 ARMC5 ARMC6 ARMC7 ARMC8 ARPC1A ARPC1B ARPC3 ARPC4 ARPC4-TTLL3 ARPC5 ARPIN ARPIN-AP3S2 ARRB2 ARRDC1-AS1 ARRDC2 ARSA ARSK ART5 ARV1 AS3MT ASAH1 ASAH2B ASAP2
ASAP3 ASB1 ASB13 ASB16-AS1 ASB3 ASB7 ASB8 ASCC2 ASCC3 ASF1A ASH2L ASIC1 ASL ASNS ASPHD2 ASPSCR1 ASRGL1 ASXL1 ASXL2 ATAD1 ATAD2B ATAD3A ATE1 ATF1 ATF4
ATF5 ATF6 ATF6B ATF7IP2 ATG10 ATG101 ATG12 ATG13 ATG14 ATG16L1 ATG16L2 ATG2B ATG3 ATG4B ATG4C ATG4D ATG7 ATG9A ATM ATMIN ATOH1 ATOSB ATOX1 ATP10D ATP11B
ATP1B1 ATP2A2 ATP5F1A ATP5F1D ATP5F1E ATP5MC1 ATP5ME ATP5MG ATP5PB ATP5PF ATP6AP1 ATP6AP2 ATP6V0D1 ATP6V0E1 ATP6V1C1 ATP6V1C2 ATP6V1D ATP6V1F ATP6V1G1 ATP6V1G2 ATP6V1H ATP7B ATP8A1 ATP8B1 ATP8B5P
ATPAF1 ATR ATRAID ATRNL1 ATXN1L AUNIP AURKA AURKAIP1 AUTS2 AVEN AVPI1 AXL B2M B3GALNT1 B3GALNT2 B3GALT5-AS1 B3GAT1 B3GAT2 B3GNT1 B3GNT5 B4GALNT3 B4GALT1 B4GALT4 B4GALT6 B4GALT7
B9D2 BAALC BABAM2 BACE2 BACH2 BAD BAG1 BAG2 BAG4 BAG5 BAHCC1 BAIAP2 BANP BAP1 BASP1 BATF3 BAX BBOF1 BBS1 BBS10 BBS4 BBS5 BBS7 BCAM BCAP29
BCAS2 BCAS3 BCAS4 BCCIP BCDIN3D BCKDHA BCKDHB BCL11A BCL2 BCL7C BCLAF1 BCS1L BDNF-AS BEND5 BET1 BET1L BHLHE41 BICD2 BIK BIN3 BIRC2 BLM BLOC1S2 BLOC1S3 BLOC1S5
BLOC1S5-TXNDC5 BLVRA BLVRB BLZF1 BMAL1 BMP2K BMP6 BMP8B BMPER BMPR1A BMPR2 BMS1 BMS1P4 BNIP3L BOC BOD1L1 BOK BOK-AS1 BOLA1 BOLA3 BOLA3-DT BORA BORCS7 BORCS7-ASMT BPGM
BPHL BPNT1 BRAF BRAP BRCA1 BRCA2 BRCC3 BRD1 BRD3 BRD9 BRF2 BRI3 BRIP1 BRIX1 BROX BRWD1 BSDC1 BSN BSN-DT BTAF1 BTBD10 BTBD3 BTBD9 BTF3 BTF3L4
BTN1A1 BTN2A1 BTN2A2 BTN2A3P BTN3A1 BUD31 BZW2 C10orf88 C11orf24 C11ORF48 C11orf58 C11orf65 C11orf68 C11orf71 C11orf91 C12orf43 C12orf57 C12orf60 C14orf119 C14orf39 C14orf93 C15orf40 C16orf46 C16orf86 C17orf100
C17orf58 C18ORF21 C19orf25 C19orf33 C19orf44 C19orf47 C19orf48P C1D C1GALT1 C1GALT1C1 C1orf122 C1orf174 C1orf21 C1orf216 C1orf220 C1orf52 C1orf56 C1orf74 C1orf87 C1orf94 C1QL4 C1QTNF2 C1RL-AS1 C21orf58 C22orf23
C22orf39 C2CD3 C2CD4C C2orf42 C2orf68 C2orf69 C3orf38 C3orf70 C3orf80 C4orf36 C4orf46 C5orf15 C5orf22 C5orf52 C6orf118 C6orf120 C6orf62 C8orf33 C8orf34 C8orf48 C8orf58 C8orf82 C9orf163 C9orf78 CA13
CA3 CA5B CA8 CAAP1 CAB39L CABCOCO1 CABIN1 CABYR CACFD1 CACHD1 CACNA1D CACNA1G CACNA2D1 CACNA2D3 CACNB3 CACNB4 CACNG3 CACTIN CACTIN-AS1 CAD CADM4 CADPS CADPS2 CAGE1 CALCB
CALCOCO2 CALHM6 CALR3 CAMK1 CAMK2N1 CAMK2N2 CAMK4 CAMKK1 CAMKMT CAMLG CAMSAP1 CAMSAP2 CAMTA2 CAND1 CANX CAP1 CAPN15 CAPN7 CAPS2 CAPZA1 CARD10 CASC15 CASC2 CASC3 CASD1
CASK CASP8 CASP8AP2 CASR CAV2 CBFA2T2 CBFB CBL CBLB CBLC CBR4 CBX2 CBX5 CBX6 CBX7 CBY1 CC2D1B CC2D2B CCAR2 CCDC102B CCDC107 CCDC12 CCDC121 CCDC122 CCDC124
CCDC134 CCDC136 CCDC138 CCDC14 CCDC144BP CCDC15 CCDC152 CCDC157 CCDC159 CCDC160 CCDC163 CCDC169 CCDC169-SOHLH2 CCDC170 CCDC174 CCDC175 CCDC18 CCDC180 CCDC181 CCDC184 CCDC186 CCDC24 CCDC28A CCDC3 CCDC34
CCDC39 CCDC43 CCDC51 CCDC57 CCDC6 CCDC62 CCDC66 CCDC68 CCDC7 CCDC74A CCDC77 CCDC8 CCDC81 CCDC83 CCDC85C CCDC88A CCDC93 CCDC97 CCL2 CCNA1 CCNB2 CCND3 CCNDBP1 CCNE1 CCNE2
CCNF CCNL2 CCNQ CCNT2 CCNYL1 CCPG1 CCSER1 CCT2 CCT5 CCT6A CCT6A2P CCT6B CCT7 CCT8 CD151 CD164 CD177 CD274 CD276 CD2BP2 CD300A CD302 CD34 CD38 CD47
CD58 CD59 CD74 CD81 CD8A CD99L2 CD99P1 CDADC1 CDC123 CDC14A CDC16 CDC20B CDC23 CDC25C CDC26 CDC27 CDC37L1 CDC40 CDC42BPB CDC42BPG CDC42SE2 CDC5L CDC7 CDCA4 CDCA5
CDH10 CDH11 CDH12 CDH18 CDH2 CDHR1 CDIN1 CDIP1 CDIPT CDK10 CDK11A CDK11B CDK19 CDK20 CDK2AP2 CDK5RAP3 CDK7 CDK8 CDKAL1 CDKL2 CDKL3 CDKL5 CDKN2B CDO1 CDPF1
CDS1 CDT1 CEACAM20 CEACAM4 CEBPG CEBPZ CEMIP CENATAC CENPC CENPF CENPH CENPK CENPL CENPN CENPO CENPP CENPQ CEP104 CEP126 CEP131 CEP135 CEP152 CEP162 CEP170 CEP19
CEP192 CEP290 CEP350 CEP41 CEP44 CEP55 CEP57 CEP57L1 CEP68 CEP72 CEP76 CEP78 CEP83 CERCAM CERS3 CES2 CETN3 CFAP100 CFAP119 CFAP184 CFAP20 CFAP206 CFAP20DC CFAP210 CFAP263
CFAP298 CFAP300 CFAP36 CFAP418 CFAP44 CFAP47 CFAP52 CFAP65 CFAP69 CFAP70 CFL1P1 CFTR CGGBP1 CGREF1 CHAC1 CHAC2 CHAF1B CHAMP1 CHCHD1 CHCHD2 CHCHD3 CHCHD5 CHCHD6 CHCHD7 CHDH
CHEK2 CHERP CHFR CHGA CHGB CHIC1 CHKB CHKB-CPT1B CHLSN CHMP1A CHMP1B CHMP2B CHMP3 CHMP4C CHMP5 CHMP6 CHN1 CHPF2 CHPT1 CHRAC1 CHRD CHRDL1 CHRNA5 CHRNB4 CHST1
CHST10 CHST11 CHST12 CHST13 CHST14 CHST4 CHST6 CHSY1 CHSY3 CHTF18 CHTF8 CHTOP CHUK CIAO2B CIAPIN1 CIB1 CIB2 CIDECP1 CIMIP6 CIRSR CISD2 CKAP2L CKAP4 CKS1B CLASP1
CLASP2 CLASRP CLBA1 CLCC1 CLCN2 CLCN4 CLCN6 CLCN7 CLDN11 CLDN12 CLDN4 CLEC11A CLEC14A CLGN CLHC1 CLINT1 CLIP1 CLIP2 CLIP3 CLK2 CLK4 CLMN CLMP CLN5 CLN6
CLNS1A CLOCK CLP1 CLPSL2 CLPTM1L CLPX CLSTN1 CLSTN3 CLTB CLTC CLTCL1 CLU CLUH CLUHP3 CLVS2 CLXN CLYBL CMAS CMC1 CMC2 CMC4 CMPK1 CMPK2 CMSS1 CMTM4
CMTR1 CMYA5 CNDP2 CNEP1R1 CNIH4 CNOT1 CNOT10 CNOT2 CNOT6 CNOT7 CNOT8 CNP CNPY2 CNPY4 CNST CNTD1 CNTLN CNTN1 CNTN5 CNTNAP2 CNTROB COA1 COA3 COA5 COA6
COA8 COBL COBLL1 COG1 COG2 COG5 COG6 COG7 COG8 COL11A1 COL12A1 COL14A1 COL21A1 COL24A1 COL4A1 COL4A2 COL4A5 COL4A6 COL8A1 COL9A3 COLGALT1 COLGALT2 COMMD1 COMMD10 COMMD2
COMMD3 COMMD3-BMI1 COMMD8 COPA COPB1 COPB2 COPE COPG1 COPG2 COPS2 COPS4 COPS7A COPZ1 COPZ2 COQ10B COQ2 COQ3 COQ5 COQ7 COQ8B COQ9 CORO1A CORO2A COX10 COX11
COX14 COX18 COX19 COX4I1 COX5A COX5B COX6A1 COX6C COX7A2 COX7A2L COX7C CPAP CPD CPEB1 CPED1 CPLANE1 CPNE2 CPNE3 CPNE8 CPOX CPQ CPSF1 CPSF3 CPSF4 CPSF7
CPT2 CPTP CPVL CPXM1 CPXM2 CR1 CRABP2 CRACR2B CRAT CRBN CRCP CRCT1 CREB3L4 CREBL2 CREBRF CREG1 CRELD1 CRELD2 CRHBP CRIM1 CRIP3 CRIPT CRISPLD2 CRK CRLS1
CROT CRTAP CRTC1 CRYBB2P1 CRYL1 CRYZ CRYZL1 CS CSGALNACT2 CSK CSMD2 CSNK1D CSNK1G1 CSNK1G2 CSNK2A2 CSPG4 CSRNP1 CSRNP2 CSRNP3 CSRP2 CST3 CSTB CSTF1 CSTF2 CSTF2T
CSTPP1 CT62 CTCF CTDSP1 CTDSP2 CTDSPL2 CTH CTNNA2 CTNNAL1 CTNNBIP1 CTNNBL1 CTNND2 CTNS CTR9 CTSC CTSD CTSG CTSO CTSV CTTNBP2NL CTU1 CTU2 CTXN2 CUL1 CUL3
CUL4A CUL9 CUTC CWC15 CWC22 CWC25 CWF19L1 CWF19L2 CXADR CXCL1 CXCL2 CXCL3 CXCL5 CXCL6 CXorf38 CYB561 CYB561D2 CYB5A CYB5B CYB5D1 CYB5D2 CYB5R1 CYB5R4 CYB5R5 CYBC1
CYCS CYFIP1 CYLD CYP2F1 CYP2J2 CYP2U1 CYP39A1 CYP46A1 CYP4V2 CYP51A1 CYRIB CYSTM1 CYTH3 CZIB D2HGDH DAAM1 DAAM2 DACH2 DACT1 DAD1 DAGLA DAGLB DAP DAPK3 DARS2
DBF4B DBI DBP DBX2 DCAF10 DCAF16 DCAF17 DCAF4 DCAF4L2 DCAF6 DCAF7 DCAF8 DCAKD DCBLD1 DCBLD2 DCDC1 DCK DCLRE1B DCP1A DCP2 DCPH1 DCPS DCTN3 DCTN4 DCTN5
DCUN1D2 DCUN1D3 DCUN1D5 DDB1 DDHD2 DDI2 DDIAS DDIT4L DDOST DDX11 DDX11L2 DDX18 DDX19A DDX20 DDX21 DDX23 DDX31 DDX42 DDX46 DDX47 DDX49 DDX50 DDX51 DDX52 DDX54
DDX55 DDX6 DDX60 DDX60L DEAF1 DECR1 DECR2 DEDD DEFB123 DEFB125 DEMA1 DENND1B DENND2C DENND4A DENND5A DENND5B DENND6A DENND6B DENR DEPDC1B DEPDC4 DEPDC5 DEPDC7 DEPTOR DERL3
DESI1 DET1 DEUP1 DFFB DGCR6 DGCR6L DGKD DGKE DGKI DGKK DGKQ DGUOK DHCR7 DHDDS DHDH DHFR DHFR2 DHODH DHRS1 DHRS12 DHRS13 DHRS2 DHRS3 DHRS4L1 DHX29
DHX30 DHX34 DHX36 DHX40 DHX57 DIAPH3 DIDO1 DIMT1 DIO3 DIP2A DIP2C DIPK1A DIPK1B DIS3 DIS3L2 DISC1 DISP1 DISP2 DLD DLEU7 DLG1 DLGAP1 DLK2 DLL3 DLST
DLX4 DMAC2 DMAP1 DMC1 DMTF1 DMXL1 DMXL2 DNAAF19 DNAAF4-CCPG1 DNAAF8 DNAAF9 DNAH10 DNAH11 DNAH6 DNAH7 DNAI1 DNAJA1 DNAJA2 DNAJA3 DNAJB6 DNAJB8 DNAJB9 DNAJC10 DNAJC13 DNAJC14
DNAJC15 DNAJC17 DNAJC18 DNAJC19 DNAJC24 DNAJC25 DNAJC25-GNG10 DNAJC27 DNAJC27-AS1 DNAJC28 DNAJC3 DNAJC30 DNAL4 DNASE1L1 DNM3 DOC2A DOC2B DOCK1 DOCK11 DOCK3 DOCK5 DOCK6 DOCK7 DOCK9 DOK1
DOK5 DOK6 DOLK DOLPP1 DORIP1 DPCD DPF1 DPH1 DPH2 DPH5 DPM1 DPM3 DPP4 DPP9 DPY19L2 DPY19L2P2 DPY19L2P4 DPY19L3 DPY19L4 DPY30 DPYD DPYS DR1 DRAM2 DRAP1
DRAXIN DROSHA DSC3 DSCAML1 DSCC1 DSCR9 DSN1 DSTN DSTYK DTD1 DTD2 DTL DTNBP1 DTWD2 DTYMK DUS1L DUS2 DUS4L DUSP1 DUSP12 DUSP14 DUSP15 DUSP16 DUSP18 DUSP2
DUSP23 DUSP26 DUSP28 DUSP3 DUSP4 DUSP6 DUT DVL1 DVL3 DXO DYM DYNC1LI1 DYNC2H1 DYNC2LI1 DYNLRB1 DYNLRB2 DYNLT1 DYNLT3 DYRK1A DZANK1 DZIP3 E2F2 E2F4 E2F7 EAF1
EAPP EARS2 EBAG9 EBP ECD ECE1 ECE2 ECEL1P2 ECI1 ECI2 ECT2L EDC3 EDEM3 EDNRA EDNRB EDRF1 EEA1 EEF1B2 EEF1D EEF1DP3 EEF2KMT EEFSEC EEIG1 EEIG2 EFCAB10
EFCAB12 EFCAB6 EFCAB7 EFEMP2 EFHC1 EFHC2 EFHD1 EFNA2 EFNA4 EFNA5 EFNB3 EFR3A EFS EFTUD2 EGFEM1P EGFR EGR1 EHMT1 EI24 EID1 EID2 EID2B EIF1AY EIF2A EIF2AK1
EIF2AK4 EIF2B1 EIF2B3 EIF2B5 EIF2S1 EIF3D EIF3F EIF3G EIF3H EIF3I EIF3J EIF3K EIF4E EIF4E1B EIF4ENIF1 EIF4H EIF5B EIF6 ELAVL1 ELF3 ELF4 ELK3 ELMO2 ELMOD2 ELMOD3
ELOF1 ELOVL1 ELOVL3 ELP2 ELP3 ELP4 ELP5 ELP6 EMB EMBP1 EMC1 EMC2 EMC3 EMC4 EMC6 EMC8 EMD EME1 EMID1 EMILIN2 EMILIN3 EML4 EML6 EMP2 EMSY
EMX2OS EN1 ENAH ENDOV ENHO ENKD1 ENOPH1 ENOSF1 ENOX1 ENPP2 ENPP4 ENPP5 ENSA ENTPD5 ENTPD7 EOLA1 EPB41L3 EPB41L4A EPB41L5 EPC2 EPG5 EPHA8 EPHB6 EPM2AIP1 EPO
EPOR EPS15 EPS15L1 EPS8 ERAL1 ERBB2 ERBB3 ERC1 ERC2-IT1 ERCC5 ERCC6 ERCC6L ERCC6L2 ERCC8 ERG28 ERGIC2 ERH ERI3 ERICH6 ERLEC1 ERLIN1 ERLIN2 ERMAP ERMARD ERMP1
ERN1 ERN2 ERO1A ERO1B ERP44 ERRFI1 ESPL1 ESR2 ESRP1 ESRRA ETAA1 ETF1 ETFA ETFB ETFDH ETS1 ETV5 ETV7 EVA1C EWSR1 EXD2 EXO1 EXOC1 EXOC2 EXOC3
EXOC3-AS1 EXOC4 EXOC5 EXOC8 EXOSC1 EXOSC10 EXOSC2 EXOSC4 EXOSC5 EXOSC6 EXOSC7 EXOSC9 EXPH5 EXTL3 EYA1 EYA2 EZH1 EZH2 F3 FA2H FAAH FAAP100 FADS3 FAF1 FAF2
FAHD1 FAHD2A FAM110C FAM111B FAM114A2 FAM117B FAM120A FAM120A2P FAM120B FAM124A FAM131B FAM135A FAM135B FAM13B FAM149B1 FAM151B FAM156A FAM161B FAM162A FAM162B FAM167A FAM168A FAM168B FAM171B FAM174A
FAM174C FAM199X FAM201A FAM204A FAM20B FAM219A FAM220A FAM221A FAM221B FAM222A FAM222B FAM229B FAM3A FAM3B FAM76A FAM78A FAM78B FAM86DP FAM86EP FAM86HP FAM8A1 FAM91A1 FAN1 FANCA FANCB
FANCD2 FANCI FAR1 FARP1 FARP2 FARS2 FARSB FASTKD3 FAT4 FAU FAXC FBF1 FBH1 FBLIM1 FBLN5 FBLN7 FBN1 FBRSL1 FBXL13 FBXL14 FBXL17 FBXL18 FBXL19 FBXL19-AS1 FBXL20
FBXL3 FBXL4 FBXL5 FBXL6 FBXO11 FBXO21 FBXO22 FBXO24 FBXO3 FBXO30 FBXO31 FBXO4 FBXO44 FBXO45 FBXO48 FBXO5 FBXO7 FBXO8 FBXW11 FBXW2 FBXW4 FBXW8 FBXW9 FCF1 FCHSD1
FCHSD2 FCSK FDXACB1 FDXR FEM1A FEN1 FER1L5 FERMT2 FEZ2 FGF10 FGFR1OP2 FGFR4 FGGY FHIP1A FHIP1B FHIP2B FHOD1 FIBCD1 FIGN FIGNL1 FIRRM FIZ1 FKBP10 FKBP15 FKBP1B
FKRP FKTN FLCN FLII FLJ13224 FLJ16779 FLJ30679 FLJ37035 FLT1 FLT3 FLVCR2 FLYWCH2 FMC1 FMNL3 FN1 FN3K FNBP1 FNBP4 FNIP1 FNIP2 FNTA FOLH1 FOS FOXA1 FOXA3
FOXG1 FOXM1 FOXN2 FOXN4 FOXO3 FOXO4 FOXR2 FPGS FPGT FPGT-TNNI3K FRA10AC1 FREM2 FRG1 FRG1BP FRMD3 FRMD6-AS1 FRMD8 FRMPD1 FRMPD4 FRY FRYL FRZB FSAF1 FSD1L FSIP1
FSIP2 FSTL4 FSTL5 FTO FTSJ1 FTSJ3 FUBP3 FUCA1 FUCA2 FXYD5 FXYD6-FXYD2 FYCO1 FYN FZD2 FZD3 FZD7 G0S2 G6PD GAB1 GABPA GABPB1 GABPB2 GABRA2 GABRA3 GABRB3
GABRG2 GABRQ GADD45G GAK GAL3ST3 GALE GALK2 GALNS GALNT13 GALNT2 GALNT3 GALNT6 GALNT7 GALNTL6 GAN GAPDH GAR1 GAREM1 GART GAS2L1 GAS2L3 GAS6 GATA5 GATAD1 GATAD2A
GATC GATD3 GATM GBA1LP GBE1 GBGT1 GBX1 GCC1 GCC2 GCSH GDAP1L1 GDAP2 GDI2 GDPD5 GEMIN2 GEMIN7 GEMIN8 GEMIN8P4 GEN1 GET4 GFER GFM2 GFOD1 GFOD2 GFPT2
GFRA3 GGA1 GGCX GGPS1 GHR GIN1 GINM1 GINS2 GINS3 GIPC1 GIPC2 GJA3 GJD2 GK GKAP1 GLA GLB1 GLB1L GLB1L2 GLCE GLE1 GLI3 GLI4 GLIPR1L2 GLMN
GLMP GLRA3 GLRB GLRX GLS2 GLT1D1 GLT8D1 GLTP GLYR1 GMCL1 GMDS GMEB2 GMFB GMIP GMNC GMPR2 GNA13 GNA14 GNAI1 GNAI3 GNAO1 GNAQ GNAZ GNB1L GNG12
GNG3 GNL2 GNL3 GNL3L GNMT GNPAT GNPTAB GNPTG GNRHR2 GNS GOLGA1 GOLGA2 GOLGA3 GOLGA4 GOLGA5 GOLGA7 GOLGA8A GOLGA8B GOLGB1 GOLM2 GOLPH3L GOLT1A GOLT1B GON7 GOPC
GORAB GOSR1 GOSR2 GOT1 GPAA1 GPALPP1 GPAM GPATCH11 GPATCH2 GPATCH3 GPBP1 GPBP1L1 GPKOW GPN3 GPR12 GPR135 GPR137B GPR137C GPR150 GPR151 GPR153 GPR155 GPR161 GPR176 GPR180
GPR27 GPR3 GPR50 GPR62 GPR63 GPR68 GPRC5C GPS1 GPS2 GPT2 GPX1 GRK2 HDIP1 HIKESHI HPF1 HYCC2 IFT38 IFTAP INKA2 INTS11 INTS13 INTS15 KICS2 KNL1 KYAT1
LIAT1 LINC02897 LRRC8C-DT LY6S-AS1 LYLDT1 MAIP1 MCRIP1 MCUB METTL26 MICOS13 MIGA2 MIMS1 MINDY1 MINDY3 MIR4453HG MIX23 MOSMO MRM2 MTNAP1 MTRES1 MTRFR NALF1 NALF2 NDUFAF8 NICOL1
NKAPD1 NOP53 ODAD2 ODR4 PABIR1 PALM2AKAP2 PCOTH PEAK3 PEX39 PGCKA1 PHAF1 PIMREG POFUT3 POFUT4 POPDC1 PPP3CA-DT PRMT2IP PRXL2A PRXL2B PSME3IP1 QTGAL RADX RAMAC RBIS RETREG2
RETREG3 REX1BD RIMOC1 RIPOR2 RMC1 RMP64 RNF32-DT RTL10 RTL8A RTRAF RUSF1 SACK1H SAMTOR SELENOI SGF29 SIRAL1 SLIRP-OT1 SMIM29 SPACA9 SPEN-AS1 SPMIP5 SPOUT1 SPRING1 STMP1 SVBP
TASOR TASOR2 TEDC2 TENT5A TENT5C TENT5D TEPSIN TIMCC TIMM29 TLCD3A TLCD3B TMEM121B TMEM250 TMEM266 TMEM267 TOP6BL TRMO TSLIG2 TSLIG3C UTP25 UTP4 VCF1 VPS26C VPS35L VPS50
WASHC2A WASHC2C WHRN XTBD1 YJU2 YJU2B YWHAH-AS1 ZBED11 ZFTA ZNG1B
